Gene set: Cone Monochromatism
Species: Homo sapiens
Database: Harmonizome dataset DisGeNET Gene-Disease Associations
Link: https://www.disgenet.org/browser/0/1/0/C0339537
Set type: disease
Association: gene-disease associations curated from genetic association studies
Measurement: genetic association by data aggregation from genome-wide association and other genetic association studies

Genes (14):
- RPGR (retinitis pigmentosa GTPase regulator)
- NR2E3 (nuclear receptor subfamily 2 group E member 3)
- PDE6H (phosphodiesterase 6H)
- LIFR (LIF receptor subunit alpha)
- OPN1MW (opsin 1, medium wave sensitive)
- GNAQ (G protein subunit alpha q)
- CNGB3 (cyclic nucleotide gated channel subunit beta 3)
- ERG (ETS transcription factor ERG)
- ATF6 (activating transcription factor 6)
- GNAT2 (G protein subunit alpha transducin 2)
- CNGA3 (cyclic nucleotide gated channel subunit alpha 3)
- PDE6C (phosphodiesterase 6C)
- OPN1LW (opsin 1, long wave sensitive)
- PNPLA6 (patatin like domain 6, lysophospholipase)
